Organism: Schizosaccharomyces pombe
Source: PomBase single-locus phenotype annotations

Genes whose perturbation gives this phenotype (1):
- gpm1: gpm1-R120,121Q (amino_acid_mutation, Not assayed or wild type, Enzyme assay data) PMID:11106417; gpm1-R120Q (amino_acid_mutation, Not assayed or wild type, Enzyme assay data) PMID:11106417; gpm1-R121Q (amino_acid_mutation, Not assayed or wild type, Enzyme assay data) PMID:11106417; 1 more

Phenotype: decreased phosphoglycerate mutase activity
A molecular function phenotype in which the observed rate of a phosphoglycerate mutase activity is decreased.
Identifier: FYPO:0008116
Parent terms: is a decreased catalytic activity
